Organism: Homo sapiens
Source: Enrichr library GeDiPNet 2023
Set type: genes associated with a disease
Resource: http://gedipnet.bicnirrh.res.in/

Genes (10):
CRB1, CTC1, FZD4, LRP5, NDP, PCDH12, PRSS23, RCBTB1, RHO, TINF2

Gene list: Exudative Retinopathy
